# H3K9ac_skeletal muscle myoblast_hg19_1

Organism: Homo sapiens
Source: Harmonizome dataset ENCODE Histone Modification Site Profiles
Set type: histone modification site profile
Association: gene-histone modification site profile associations by modification of histone near gene in cell line
Measurement: histone DNA-binding by ChIP-seq

Genes (2163):
QTGAL, CDC42SE1, CCBE1, CKS2, AHCYL2, BORCS7, TMEM267, ALKBH1, BNIP3L, ADD3, AASS, PAXX, ATF4, ASPH, COMMD9, APPL2, IFTAP, CDK5R1, ACAD9, ALKBH7, ARHGAP17, BCL2L13, CNOT6, CORO7, CENPT,
S1PR3, CARD8, BMI1, ACOT13, ASCC2, BCAT1, COX7A1, CCDC9B, CCDC12, AP2M1, C1GALT1, CDKL4, CAMTA1, COX6A2, CNNM4, CCM2, BCKDK, ATAD3A, CHMP1B, ATP6AP1, ARHGAP42, ANLN, CEP15, CEP250, CNTROB,
ANKRD36, ANAPC2, CCDC167, ASPM, ADAMTS15, ANKRD44, BMF, ASL, AXIN2, C11orf71, BLOC1S4, ASAP1, ANKRD9, CCNT2, ARSB, CDK7, CLCN3, BCAS3, CIMIP6, APP, COX19, KYAT3, CEMIP, CENPV, CCNYL1,
SAMTOR, CETN3, ABCC3, CCDC85A, CDH24, ARSA, ANKS6, COL18A1, CCDC138, BLOC1S5-TXNDC5, ATXN7L2, BARD1, CIPC, CACYBP, CFDP1, ADA, CNST, CHLSN, MIR1915HG, CLDN16, CCDC121, CABYR, ARRDC1, CHURC1-FNTB, ATP6V0A1,
CISD3, ABAT, C5orf52, BTG2, AIDA, C12orf60, C14orf39, ARHGEF1, C14orf93, ATP5IF1, ANAPC7, ABHD4, ARSG, ACP6, ARHGEF26-AS1, BTF3L4, BABAM1, CHORDC1, CDK1, CHST10, CLK1, ATF2, SNHG28, CCDC184, ANKRD13C,
BMPER, IFT38, ATP11B, BAP1, CCDC169, CGB7, CHIC2, AHR, CHRNA1, CEP68, CNOT1, CCRL2, CHCHD4, CCDC102B, C1orf21, CCDC117, RTRAF, ACTRT3, CCDC186, BBS10, RAB5IF, C18orf54, AGL, COG4, COQ8B,
CALR, CCND2, ANXA11, CEP164, ATP7A, ADM, AEN, FIMP1, CCNDBP1, CCDC126, BTRC, CRMA, AKAP5, COMMD5, ANKRD31, CD99L2, ADAMTSL5, AGTR1, ABHD5, CHTF18, ATP1A2, CMC1, ADAMTS14, ATP5MC3, BMP2,
FAAP100, BRI3BP, CLNS1A, ABCD1, ANKRD26, ARF6, C3orf18, COL10A1, CC2D2A, CD59, C3orf52, C19orf47, CCP110, BORCS6, CFAP221, AP5Z1, CENPBD1P, APEH, ARHGEF10L, AQP3, CFH, BAD, ANGPTL2, CDT1, CAMK2G,
LINC02915, CNNM2, C5orf34, CHAC1, ATP7B, BLM, CCDC150, COMMD2, COMMD8, KYAT1, BCAS2, CFAP418, CEP112, B4GALT4, CALCOCO2, CENPL, ASB16-AS1, CFAP57, ADISSP, CHMP5, BCLAF1, ALKBH2, CASC3, ALG12, ABCF3,
ARL2BP, CDKL1, HDHD5-AS1, CDC73, ARL9, ANGPT1, ATP6V0A2, AKR1B15, CEP350, CBLL1, CCS, ACTR10, C1orf53, XTBD1, AVL9, CNP, CLTA, ARMCX3, C1D, ALG8, AHCTF1, CDK11B, BUB1, ABCA2, ADAT3,
BICDL3P, CCDC146, ABHD6, NOPCHAP1, AGPS, CCDC14, BNIP1, BOD1L1, AKAP8L, SELENOH, CLASP2, CERCAM, CHPF2, CASK, ARHGEF18, CCDC80, COL6A2, BAG2, AP4E1, COMMD1, ABCC5, CMPK1, ADAMTS6, CBX6, CCNB1,
CLASP1, CCDC43, ASB8, ANOS1, BLOC1S3, MTRFR, ARFGAP2, BAIAP2, COPB1, CENPS, BRAP, ADPRS, CDC123, ATP5MC2, BORA, ADI1, CARS2, MAPDA, CALR3, ACTA2, GRK2, CISD1, CIRSR, CIRBP, CDKL3,
ARRB1, ABHD3, C8orf44, ACYP1, CD47, AGK, C1QTNF2, CCNB1IP1, ADH5, ARHGAP21, ARSD, VPS50, ATRAID, APCDD1L, CGGBP1, CDH4, VXN, BOLA1, CEP57L1, CMC2, APOC1, MIX23, CFL1, BICD1, AK8,
ADGRE5, MTRES1, CNPY2, ARMC10, CABIN1, CD46, CDH11, COPZ1, ALCAM, COX11, CKAP4, C1GALT1C1, CHST3, ANKRA2, CCDC112, ADORA1, CHD6, ANKMY2, AASDHPPT, ATAD5, CFAP298, ATP5F1A, BNC1, NAXD, ANAPC11,
BCL2L2-PABPN1, B4GALT2, CCDC170, ARL6IP4, COX8A, CCT3, RIMOC1, ASAP1-IT1, CAV3, CFAP68, COQ7, CDC37L1, NCBP3, BRD1, CHRAC1, COL5A1, BMP1, ANXA2, ADAMTSL4, ARMC5, ARSL, AFF4, CALHM2, ATG3, C9orf72,
CASD1, BAK1, CFAP20, C1orf216, CHCHD3, CDKN2B, CCDC136, CLDND1, BRF1, RUSF1, CCNK, CAT, ANKLE2, ALKBH3, EMSY, SPMIP3, ACAT2, ADAM33, CMC4, BAZ1B, BOK-AS1, CPZ, CBL, CFAP300, FSAF1,
CBR4, CBX7, CDC42EP2, ADAMTS9, BANF1, ARHGAP12, ATP1A4, AP3M2, BOC, CAMTA2, ANKRD24, CHAMP1, CEP63, AKAP11, ASTE1, HAPSTR1, BCKDHA, CAMSAP2, ACBD6, GPAT4, CPT1A, CNPPD1, CDC23, AKT2, ACOT11,
ABCA11P, GOLM2, ADAT2, CHMP6, C19orf48P, ANO6, CHD1L, CD58, C11orf91, CHMP2A, ANKRD33B, ACVR2B, CEP295, ARNT2, BCL2, COL4A1, BAG5, CD55, C3orf62, AMIGO2, ZNF22-AS1, COA4, ACO2, ATP8B3, AUH,
BUB1B, CINP, ASB16, CDC42BPB, ASB1, ARFGEF2, KCNJ5-AS1, CMAHP, ACSL3, ALG10B, CAPRIN2, CDC42BPA, ANAPC1, CAPZA1, ALS2, ANGEL1, AVEN, CNKSR3, POPDC1, BPTF, ANKRD18A, COQ3, CLTC, CEP126, BBS1,
ANPEP, C8G, SHFL, CHMP4B, CHM, CSTPP1, CDC6, CLP1, ATG2B, ANKRD42, ARMC2, ALDOA, AIFM1, ATG4C, COQ6, CNOT2, DEMA1, AVPI1, ATP5F1B, CEP104, CENPM, ASH1L, ACTR1B, ANKRD54, CELF1,
CATSPER2P1, ARIH2OS, CD24, CRACR2A, COASY, AGO4, ARGLU1, CNPY4, MCUB, C17orf75, ADCY9, CDIN1, BNIP3, COL4A2, BEX4, CENPF, AKNAD1, CCDC32, COPS6, CHCT1, CMTM7, AFF1, AMDHD2, CDC40, ACKR3,
ARMC8, AKR1A1, ASF1A, BIRC2, CEMP1, CKAP2, ACTR5, ATG2A, ANKRD28, C4orf36, CLPTM1L, BPNT1, AURKB, AUP1, ARHGAP11A, BMAL1, AP4B1, AURKA, CCDC110, CLPP, ATP11A, ACSL1, C8orf76, BACH1, AICDA,
DMAC2L, C17orf58, CA14, CEP135, ALG9, BLCAP, AMDHD1, AACS, CABCOCO1, ADARB1, ALKBH4, COG8, ACAD11, ANP32E, CNNM3, BCAS4, CIB2, ALG6, ARF3, ATG10, AP2S1, COPS7A, ATP8B1, AP1G2, BRCA1,
ILRUN, AIMP2, INTS13, C2CD5, COX7A2, ADSL, BCL2L12, KNL1, GPAT3, SLF1, PRXL2C, COPS7B, BCL2L2, ACSF2, ABHD17C, CEP170B, BRD7, CZIB, CNOT6L, ARPC4-TTLL3, CIDECP1, CELSR3, COG3, ATP5PO, BIRC6,
BOLA3, COX6C, HPF1, ATG5, CPOX, CDKN2D, ADSS1, CAPRIN1, CFAP410, ANKRD36B, B4GALT5, CBY1, CDPF1, ABCB7, CNPY3, CEBPG, CHRD, CKB, BLVRB, ABCC4, BCL2L11, COQ10B, ATRNL1, CEP95, CCDC8,
CDK19, C8orf48, APBA3, ANAPC4, CCDC140, ATPAF1, ADORA2B, ADGRF3, ADAMTSL2, ANAPC10, AKR1B1, APOL6, CDC42EP4, CLDN23, APLF, BET1L, AHSA1, ARFGAP3, ALG5, CEP97, ARPC1B, ARID5B, CEP85L, ATN1, ARAP1,
CARM1, C2orf76, ASB3, CLOCK, CHN1, BDKRB2, CCT4, ATP5PD, CCZ1B, CMBL, C1orf74, ARL5B, SPMIP4, COQ10A, CBS, ANAPC16, BHLHE41, CCDC87, C5orf22, SMIM29, ANKS1B, ACOT8, AXDND1, ADAMTS9-AS2, BCL10,
ACAD10, BASP1, ATP8A1, C11orf65, CAND1, BRD4, BZW2, ADNP, CIMIP5, AMER1, AIP, BLOC1S5, ARF4, ARPC2, LIAT1, CFAP52, CCT6B, ATXN3, B4GALT1, BOK, CDV3, PIERCE1, COX6A1, AARSD1, AP1S1,
C20orf144, C19orf73, ACOX2, ATP10D, TWNK, CCT6A3P, CAP1, CHPT1, CENATAC, AKIRIN2, ARHGEF12, CAPZB, ARMC12, CDC42, FAM241A, CA12, CORIN, CKLF, COA6, TMEM268, CPSF3, ARID2, ATL2, CDS2, CDR2,
ABCA1, AP3B1, BPHL, C19orf12, B3GNT5, CNRIP1, CALM1, CHP1, GRK3, ARFGAP1, C1orf220, BCS1L, ATP13A2, ABHD17B, CLCN4, ADAM10, CCNB2, ARID3A, ANKS3, BMAL2, CLTB, REX1BD, COPS2, CDK11A, C2orf15,
ASNSD1, SPOUT1, ARID4A, AXIN1, BTC, ARID3B, ACYP2, ABHD13, ADPGK, CFAP69, CHD8, COA7, LINC02693, ATXN2L, BTD, ARAF, ATP6V1G1, COG2, BTBD8, CDCA7L, CD274, C17orf100, CACNA1S, APOOL, APTX,
CNTLN, CCDC59, ATG7, CFAP210, CRYBG1, CIDEB, CCT6A2P, C1orf198, C1QTNF6, CERS6, CCNL2, AHI1, ARRDC1-AS1, ADGRG6, PCOTH, ADIPOR1, BDKRB1, CCDC39, ADGRA2, COPS8, CFAP43, KICS2, NKAPD1, C1orf35, COPZ2,
ACADS, BRIX1, AGPAT1, CCNE2, ANKHD1-EIF4EBP3, ADAM9, CAB39, ATP6V0D1, ANKHD1, AOPEP, CDC25A, ATP2A2, C14orf119, ATE1, ABCF2, CPS1, CPEB4, BCO1, TRIR, BAG1, AMZ2P1, ANKRD52, COG1, TRMO, CFLAR,
CHIC1, COX7C, CHML, CDCA7, C1S, CDK12, LINC02913, C1orf159, LINC03042, CHCHD2, CKS1B, CDCA2, ARRDC3, ATP5F1E, ARHGAP19, CMIP, CKAP5, ARMCX1, COQ8A, TLE5, BUD13, ATRN, CACNA2D1, ALYREF, CORO6,
CLIP1, ATRX, COX20, AHCYL1, CHST12, AGBL2, LINC02872, CDC5L, FIRRM, BRMS1, CAMK2N1, CCDC61, BBS12, CAGE1, AMBRA1, CASP6, CHCHD5, CLU, CCT5, BECN1, GON7, ANKRD34A, C1QBP, ACTG1, AMOT,
AGAP1, ARPC1A, ATAD3B, ARMCX4, CEP89, ARFIP1, CASP3, AP5S1, ATP6V0CP3, C9orf163, TSLIG2, ANKRD40, CARS1, CAMK1D, CENPP, ACER2, CCDC148, ACTL6A, ASXL1, ARRB2, CD2BP2, ADGRE2, CDC20B, ASNS, CNDP2,
ABCD3, DMAC2, BCAP29, ADRB2, CLDN1, AZIN2, ALKBH6, ATG4B, ANKRD12, CHST14, CDK16, ACTL10, BLOC1S1, COMMD6, ABHD14A, ARL6IP1, ODAD3, CLDN5, C11orf52, CALCOCO1, ATG14, CASQ2, ZNG1B, CBR3, ARHGEF6,
CCDC171, TEDC2, ANKAR, CD68, AK9, C9orf50, ABHD17A, CDC25C, ATP2B4, CES2, CEP76, ARL6, CCDC137, CLN8, CHFR, ATP1A1-AS1, CEP44, ATP9A, AP4S1, ANKH, APH1B, ABHD18, CLEC16A, CLCF1, CAST,
CHKB-CPT1B, COX5A, AMMECR1L, CHAF1A, ADNP2, BBX, AAAS, CCDC82, CAD, ARMCX5-GPRASP2, AP1M1, BACE2, ARID5A, CASP2, BICD2, COA8, CASP9, ADCY3, ANXA2R, CALD1, AEBP2, CETN4P, AUNIP, ATP5MF, ACTN1,
AHSA2P, ACLY, ARHGAP23, ABCA3, CDK13, TEDC1, BABAM2, COMMD3-BMI1, BTN2A2, BRAF, CHST2, C3orf38, ARMH4, ARRDC2, CENPW, ARHGAP19-SLIT1, CORO1B, BBIP1, AGAP3, LINC02908, CCDC57, BBS4, CBLB, CHMP3, BAG4,
CPA1, ARMC9, CDC42SE2, ASAP3, CLEC2B, CEBPZ, COMMD10, POLR1G, ACVR2A, ARK2N, ARL2, CCDC40, ATP6V0E2, BTN3A1, AKAP9, CFAP263, FAAP24, ABL2, CHRNB3, CHUK, CCDC38, ADCY6, CFAP36, ARL16, CAV2,
CHTF8, ACTMAP, CDH2, CENPH, COL15A1, ALDH9A1, CALCRL, CDR2L, AURKAIP1, AADAT, ANKZF1, FAM174C, BEND5, ALAS1, ASPHD1, ATP6V1G2, ARPP19, ARHGEF40, C10orf88, CRAMP1, AKAP10, DEPP1, MYG1, DCPH1, CANX,
ARPIN, C21orf91-OT1, CCDC22, CCDC85C, ARL2-SNX15, CPD, C9orf40, AP3D1, CATSPERG, ARID1A, C2orf68, B3GNT1, CACUL1, ACAD8, AMACR, ADCK1, BAZ1A, APOM, CLDN25, AP2A2, COL25A1, CCDC77, ACVR1B, COL6A1, BMPR2,
CLSPN, ATP6V1F, CDIPT, AP5M1, ARL6IP5, C12orf71, CLSTN2, COPE, CBX2, CHMP1A, CFAP61, ARL1, ABLIM3, ASXL2, ANKFY1, COPG2, C2orf69, ARIH1, BLOC1S1-RDH5, AFG3L2, ARHGAP31, COQ2, CLPB, CENPK, ATF6B,
ANKRD50, ANGPT2, COL5A3, ACOT7, ATG4D, CAPN15, CEP170, C21orf91, CPQ, CIB1, BRWD3, BCL7B, CBX3P2, CYBC1, CENPI, BRF2, ABHD14A-ACY1, ANXA1, BTG3, CHD7, CBFA2T2, ACOT9, AKR1C2, COG5, BET1,
CCT2, ARFRP1, CAPN5, ASGR1, CFAP276, ACY1, ANAPC13, CD82, COX14, AK2, ANXA6, CCDC127, MICOS13, ANGEL2, MAIP1, TMEM250, ATP5F1C, CHKB, BBS7, CFAP119, GET3, ANKRD46, CCDC34, ATMIN, ACAP2,
ARHGAP11B, INTS11, CCSAP, ACVRL1, AGPAT5, CCDC163, ARG2, ATF3, ARSJ, CPED1, COL14A1, ARMC1, CDIP1, CCDC25, AGPAT2, CHCHD6, ATXN7L1, AGFG1, CCDC86, ALG1, CLUH, ARPC4, CDCA8, ATP5F1D, ADK,
CFAP77, CBX1, C12orf75, CCDC18, CCDC181, BGLAP, AIFM2, CNTD1, BTBD2, ANKRD17, ATP6V0E1, ARHGAP1, C11orf24, ABI3BP, C19orf44, ANKRD39, BEND7, ALPK1, CLN5, ATG101, AP4M1, ARRDC4, ATOX1, B9D2, ATAD2B,
CABLES1, ARMCX5, CD2AP, BLVRA, CARD10, ANKRD27, CHST11, ARMCX6, B3GALT6, CCDC97, AGO2, ABHD14B, ARMCX2, ASAH2B, ATG16L1, C6orf89, AKIP1, CCDC85B, COL13A1, COMMD3, CDADC1, ANTXR2, RNF32-DT, BICC1, AP1B1,
C11ORF48, BSN, CDC20, BRK1, C5orf46, CMTM8, ASH2L, CLDND2, ADIRF, CMTM2, COA5, CARD9, BRAT1, CENPB, B4GALT6, AASDH, CFAP97, CERS2, CARHSP1, CERK, AMZ2, ATP13A1, CDAN1, AGBL5, CLIP2,
BTBD6, NOCT, COX7B, GPRASP3, CFAP184, COLGALT2, ANP32B, CDK9, ACTN2, ABLIM2, B3GNT9, C2CD2, ANAPC15, ASRGL1, CASP8, ABCC10, CLCC1, ADAMTS4, ATF7IP, ARHGAP10, CLCN2, CHD4, ASIC1, ALG13, CEP72,
C12orf43, ARID4B, CCT6A, BTN2A3P, BMS1P4, ATOH7, CCNG1, CEPT1, BAHD1, DGLUCY, ANGPTL1, CNTF, CABLES2, CNOT11, COMT, BMP2K, COL1A2, CORO2B, C6orf52, AAMDC, AMN1, AQR, ADAM15, C1QTNF8, CCZ1,
C5orf63, CAMK2D, BOP1, ACIN1, BRMS1L, APEX2, COX7A2L, ALG14, APPL1, CLYBL, CHSY3, ABCB8, HROB, COQ4, CCDC7, ABCE1, VMA22, APBB3, CPT2, BCL3, ARPC5, APRT, ACCS, ARL5C, CFAP299,
CARD19, BEND6, ATG13, ADRA1B, CLEC11A, TOP6BL, CNOT8, CACNB3, ATF1, CLASRP, ANXA7, APEX1, ASAH1, CEP152, C11orf58, RBIS, AKR1E2, ABCD2, CCDC124, ARMH1, RPP38-DT, ADAMTS7, ABHD8, CAB39L, ADAM12,
C21orf58, COL27A1, SPINDOC, BIRC3, CCDC141, ATP6V1C1, CASP8AP2, ARHGAP5-AS1, C1R, CCT8, CORO2A, ARMH3, AAMP, ASB13, CBX4, CD160, CNIH1, BMPR1A, AFMID, ATPAF2, BAMBI, CDK10, LINC02902, BCL9, C9orf85,
AKAP1, ARL8A, ATG9A, ARL3, AFAP1L1, MACIR, CPNE3, RIOX1, C15orf61, COPA, COBL, C4orf51, BAZ2B, CHST15, CD99P1, APIP, CNEP1R1, AHNAK2, CAMKK2, ALAD, MTNAP1, CBARP, MISO1, STMP1, CGNL1,
C4orf33, CACNG6, CEP192, ADHFE1, CHAF1B, BDP1, AKAP19, BOD1, ADAM17, CAND2, C1orf50, LY6S-AS1, CDKN2B-AS1, ADPRH, ACP1, AQP11, ATP5ME, AKAP8, PHAF1, ABT1, ABI2, ALPK3, BCOR, AKAP12, CCDC13,
ABCB10, CIAPIN1, ACAA1, BACC1, INAVA, ACTN3, COL4A4, ALDH1B1, CENPN, ATP2A1, ARL13B, AZI2, ABTB2, EPOP, CNOT4, CDKAL1, ATXN10, ANKS1A, CCNF, CCPG1, C5orf15, B3GALT5-AS1, B3GNT2, C8orf44-SGK3, AAK1,
CAAP1, CLIC4, CCDC71, BLOC1S2, ARV1, CDK6, ARPC3, ALDH16A1, ALDH3A2, BCKDHB, CEP131, ACADVL, CD151, SGF29, APOBEC2, CENPO, CNN2, BTBD19, CACTIN, AREL1, CCNI, AKR7A2, LINC02817, CDK15, ANKRD37,
CDK17, CAPNS1, ALDH4A1, CAMSAP1, AP1G1, ADO, ARL4A, AP2B1, ATAD2, BDNF-AS, AFTPH, CCDC107, AP2A1, CCDC89, BRCA2, CD109, ATP6V1E1, ABHD10, BYSL, CBFB, APOO, CDK4, BIN3, AKT1S1, CNOT3,
ADRA2A, COX4I1, ADGRA3, COPB2, APH1A, ARF5, BCAM, CEP83, ADPRM, CA13, CFAP206, CA5BP1, CHMP4A, CPE, APOL2, BRPF1, UTP4, ASB7, AIG1, CLCN6, CDK20, BRIP1, ANKRD53, ADAMTS2, CDNF,
BTN2A1, BEST3, ACVR1, VPS35L, AFAP1, BRME1, COL24A1, SPRING1, ARL5A, ALS2CL, C11orf68, C1orf52, C6orf118, ATP5MJ, AGO3, AP1S2, ANKRD13D, ADRM1, BEST1, C8orf82, ATXN7L3, CNBP, HIKESHI, CHCHD10, ATF6,
AMPD2, ARHGEF2, CATSPERD, COIL, BPGM, B9D1, CDC7, CCNA2, COL5A2, CMTR1, CASP7, MRNIP, CENPS-CORT, ADAMTS12, ASCC1, ATP5MC1, AGPAT3, CEP85, TIMM29, ACO1, METTL26, B3GALT2, ARHGEF26, BACH2, C19orf25,
FERRY3, AAGAB, CLCN7, ANO8, COL6A4P1, CDC14A, AARS1, CEP41, CCDC15, CCNO, CLK4, ARMC6, AHSG, ARHGAP22, AFG3L1P, ABCC1, CARNMT1, BST1, DNAAF8, BDH2, CCNG2, ABRACL, CPEB3, ABI1, ABHD12,
CCDC122, AKIRIN1, COL4A3, ARMC7, CERT1, ARFIP2, BTBD7, BTAF1, ACAP3, CLN6, CLCN5, CC2D1B, CENPU, ALDH6A1, ARL15, CFL1P1, ATG12, CPPED1, C6orf120, JHY, ACAT1, BCO2, CDCA3, AARS2, PEX39,
C7orf57, ATXN7, CLIP4, AGO1, ACTR3, CIART, ACP2, CBR1, CC2D1A, CD320, ACACA, AKTIP, ATP6V0C, AMFR, ACOX1, APAF1, ATP6V0B, SVBP, C15orf40, ARHGEF37, AGTPBP1, ERG28, GATD3, CLK2, BRWD1,
ANKRD16, COA1, CALM3, CANT1, ATP5MG, CRAT, C22orf23, APBB2, BFAR, CMSS1, CLDN20, CDK2, CEP70, CDK18, CHEK1, RTL10, CLBA1, CDK2AP2, CATSPERE, CPSF1, CCL2, BSDC1, AP1AR, CDKN2A, C19orf53,
AP3S1, ATL3, CASZ1, CDKN3, BLMH, CIT, ATAD1, BZW1, ARC, BSG, ATXN2, CDC27, C6orf62, CCDC90B, CCDC169-SOHLH2, CENPQ, C1RL-AS1, CCDC102A, ATIC, C1orf56, CCDC152, AKAP17A, CYREN, B3GAT3, ACER3,
CCAR1, CCDC88A, AGAP11, ATP5PB, ALDH18A1, CCNC, ATXN1L, BBS9, PALM2AKAP2, BTN3A3, LINC02875, CDC42EP1, BNIP2, CCNJ, ASCC3, C1RL, ABCD4, ATR, CPSF7, COX6B1, BAX, ANG, CCNJL, COX16, ARL10,
CCDC50, CCDC180, CCDC106, ATXN1, ACTR8, BOLA3-DT, INTS15, DNAAF19, COL16A1, AZIN1, CHKA, ALPL, CIAO1, ARPC5L, ARHGEF10, BLOC1S6, C3orf70, BSN-DT, BUB3, CHMP2B, BTBD10, AANAT, ARHGAP29, ATP8B2, CERS5,
APLN, BRD9, BCDIN3D, APOBEC3C, C2CD2L, AATF, CASC2, ARHGAP26, CDKN2AIP, ASF1B, AKAP7, CFAP97D1, CAMLG, AK1, BROX, DNAI7, COPRS, BCAT2, CGN, CHST7, BCCIP, ADGRL4, ASPSCR1, APMAP, CDK5RAP1,
SHLD1, COLGALT1, BEST2, CCNA1, WDCP, CCDC3, SPACA9, ANGPTL4, CLMP, BRCC3, ARID1B, CPA4, AMPD1, BRD3, AKT1, ACBD3, CEP290, ASAP2, ALDH5A1, AGA, CEP78, BCAP31, CFAP20DC, COX15, ALOXE3,
LINC02909, ATP6AP2, COG6, CCDC6, C1orf122, ANKRD2, SLIRP-OT1, ATM, POPDC1-AS1, ACTB, ARHGEF39, ADSS2, CPSF6, CBX5, CC2D2B, CMAS, CHPF, CDC37, ARHGEF11, CCDC9, ARL4C, AK3, C16orf46, CRADD, CAP2,
CPNE2, BRWD1-AS1, CDK8, ALDH1L2, COL11A1, CAMKMT, DORIP1, BTN3A2, CACNB1, ACOX3, CFAP53, EPCIP-AS1, CBLN3, CPNE1, CPTP, ACOT2, BORCS7-ASMT, CALU, COG7, CHD3, A4GALT, APBA1, BCL7A, LTAP1, CDC26,
C22orf39, ARHGEF28, ADD1, CARINH, CCDC83, BRSK2, C20orf96, APLP2, AGTRAP, ADIPOR2, BIVM, CHERP, BIN1, CCDC28B, CKAP2L, ARHGEF7, ARHGAP4, CACFD1, CCDC71L, CDC34, CCDC142, ATP10A, ANAPC5, ALDH7A1, AKAP13,
CHCHD7, CORO1A, RMC1, BRD8, CEBPD, ODR4, CFAP70, C14orf132, CAPN10, TRAPPC14, AAR2, B4GALT7, BCL7C, CCSER2, CCDC93, ARL8B, CD164, COPS5, ARIH2, ALKBH8, CPSF2, COX5B, ACMSD, ATP6V1D, CMTM3,
CHTOP, CAPN2, CCNH, CDON, CENPA, COPG1, ATP6V1H, AP3S2, AIRIM, C10orf95, HDIP1, ARL14EP, ABL1, COTL1, ARHGDIA, CDK5RAP3, CCDC24, ART3, AP3M1, UQCC6, CPLANE1, CDHR2, ALMS1, CH25H, ADAM23,
ANKIB1, CLHC1, WASHC3, CCNT1, ABHD15, CDC16, ARL6IP6, BCL9L, ACAA2, C5orf24, STUM, BEND3, C10orf71, ARHGEF3, CHRNB1, CMTR2, CFLAR-AS1, CCDC134, CCDC159, CCDC174, CIRBP-AS1, ANKRD30BL, CLN3, BMERB1, AJM1,
CPEB2, C8orf33, CCAR2, CDCA4, ACSL4, ARPIN-AP3S2, ANKRD13A, YJU2B, COA3, COPS4, CIC, B4GALT3, C2orf42, CPAP, CETN2, ASS1, ATF5, CAPN1, CEBPE, CEP120, B2M, CPNE7, ARNT, CARF, CKLF-CMTM1,
ANK2, B3GALNT1, CLDN12, ACADM, ALG3, ABCA17P, ACTR1A, CCDC28A, C9orf43, ABCA7, BTBD1, CD14, CAMK1, BBLN, CHAC2, APPBP2, BAZ2A, ACTR6, BACE1, ACD, C1orf174, CDC45, ACTC1, CPSF4, RMP64,
BUD31, COX18, ACBD4, RLIG1, ARHGAP18, ARL4D, CLIP3, BLZF1, ACTR2, ANKRD18B, CNOT10, ANP32A, COX17, CNOT7, ACSF3, CEP19, ARSK, ABCB6, BBOF1, ALG10, APC, CENPE, LINC02897, ANGPTL5, CLPTM1,
CLPX, CCNL1, DNAAF9, ABHD11, BTBD9, CISD2, ATL1, C16orf95, CASKIN2, ACBD5, ADAT1, CDKL5, C18orf63, C2CD3, CENPC, AMOTL1, AK7, FMC1, ZFTA, AVPR2, CEP55, CLINT1, QNG1, AP1S3, ANXA4,
CHEK2, CD38, ACTR3B, CHRNA5, CASP4, ARHGAP33, ATG16L2, BMPR1B, ATXN7L3B, CMTM4, ATP6V1B2, COBLL1, BBS5, B3GLCT, ATG4A, APOBEC3B, C8orf58, BID, BTBD3, CCDC51, COMMD7, BIRC5, ARHGAP5, AIMP1, BMS1,
AK4, ABLIM1, ATP9B, NDUFAF8, ATP5MF-PTCD1, ACADSB, ADAMTS1, CD81, AGGF1, ALG11, ANO10, C12orf57, COPS3, CCDC66, ASPHD2, BTF3, TCIM, CISH, CAPN7, CCT7, API5, BRPF3, CCDC47, ADAMTS10, APCDD1,
CORO7-PAM16, C4orf46, CHI3L2, CD200, ACAN, ADAR, AK5, SNHG32, CMKLR1, CHCHD1, C18orf32, ABTB1, YWHAH-AS1, CMTM6, CAPZA2, C18ORF21, CHURC1, C7orf25, BBS2, ASB6, CCDC92, ARCN1, ABHD2, COX10, AGPAT4,
CDCA5, C16orf86, BSCL2, CDC14B, PKD1L1-AS1, COQ5, ADCK5, CLDN15, COQ9, ANKRD49, ARFGEF1, B3GALNT2, C9orf78, CNIH4, CDK5RAP2, CCND3, CAPS2, C10orf67, CD302, COMMD4, CARD6, CGRRF1, PRMT2IP, ATF7, BFSP1,
CBX8, CHD9, AGFG2, NAXE, ATP1B3, CEP162, ATRIP, AGBL3, YJU2, AMD1, CLSTN1, APBB1, AUTS2
